Gene set: CTCF GM12865 hg19
Species: Homo sapiens
Database: Enrichr library ENCODE TF ChIP-seq 2015
Set type: target genes near binding peaks of a transcription factor in ChIP experiments
Resource: http://genome.ucsc.edu/ENCODE/downloads.html

Genes (1640):
AAAS, AANAT, AARS2, ABCA15P, ABCA17P, ABCA2, ABCC10, ABCD4, ABHD3, ABHD8, ABLIM3, ABR, ACAT1, ACCS, ACKR3, ACOT13, ACP2, ACTL8, ACTR3C, ADAM17, ADAM22, ADAP1, ADCK5, ADGRG3, ADPRM,
ADPRS, ADSS2, AFDN-DT, AFF1, AFMID, AGAP2, AGAP2-AS1, AGBL3, AGFG1, AGO1, AHCYL1, AKR1B1, ALAD, ALCAM, ALDH5A1, ALG10, ALG13, ALG5, ALKBH2, ALKBH4, ALKBH5, ALMS1, ALOXE3, AMDHD1, AMFR,
AMN1, ANKH, ANKRD18DP, ANKRD2, ANKRD20A11P, ANKRD20A5P, ANKRD30BL, ANKRD31, ANKRD46, ANKRD52, ANKRD6, ANKRD63, ANKS6, ANO6, ANP32B, ANXA2P2, ANXA2R, ANXA7, AP2A2, AP4B1, AP4E1, APBA3, APBB1IP, APBB2, API5,
APOL2, APOO, AQR, ARF4, ARF6, ARHGAP21, ARHGAP22, ARIH2, ARK2N, ARL2, ARL2-SNX15, ARL4A, ARL8B, ARMC5, ARPC3, ARRB2, ARSA, ARSK, ARV1, ASB6, ASB8, ASF1A, ASNSD1, ATAD1, ATAD2B,
ATG101, ATG16L1, ATL1, ATL2, ATM, ATMIN, ATN1, ATP5ME, ATP5MJ, ATP6V1D, ATP6V1G2, ATP8B3, ATXN3, ATXN7L1, AURKAIP1, AZI2, B3GALT4, B3GLCT, B4GALNT1, B4GALT3, BACC1, BACE2, BAG1, BAK1, BAMBI,
BATF2, BBS5, BCAS4, BCL2L1, BCL7C, BCRP2, BDH2, BECN1, BEND3, BICRA, BIRC2, BLM, BNIP1, BOD1L1, BOLA3, BOLA3-DT, BOLL, BORCS5, BPGM, BRD7, BRWD1, BTBD17, BTBD18, C15orf40, C16orf95,
C1orf115, C1orf220, C1orf52, C1QBP, C1QL4, C1R, C1RL, C20orf96, C3orf80, C5orf15, C6orf147, C6orf89, CAAP1, CAB39, CAB39L, CALB2, CAMK2D, CAMK4, CAMLG, CAPN1, CAPN5, CAPZA2, CARM1, CARNMT1, CASP10,
CASP2, CASP7, CASTOR3P, CATIP, CATSPERD, CATSPERG, CBLN2, CBR4, CC2D1B, CCBE1, CCDC142, CCDC144A, CCDC149, CCDC163, CCDC175, CCDC59, CCDC6, CCDC63, CCDC7, CCDC83, CCDC90B, CCPG1, CCR1, CCZ1, CCZ1B,
CD274, CD80, CD82, CD8A, CDC37L1, CDC42BPG, CDC42SE1, CDC73, CDCA8, CDK11A, CDK11B, CDK17, CDKN2A, CDKN2AIP, CDKN2B-AS1, CDKN3, CDS2, CEBPB, CEBPZ, CELF1, CEMIP, CENPF, CEP104, CEP120, CEP135,
CEP152, CEP192, CEP57L1, CERCAM, CES3, CETN4P, CFAP206, CFAP52, CFAP58, CFAP68, CFAP69, CGB1, CGRRF1, CHAC2, CHD1L, CHD9, CHMP4C, CHMP5, CHRNA7, CHST7, CIAO3, CIB2, CILK1, CISD3, CITED4,
CLDN1, CLDN6, CLGN, CLOCK, CLTA, CLTB, CLU, CLUL1, CMTM4, CNIH1, CNNM3, CNNM4, CNPY2, COCH, COG2, COG6, COG8, COIL, COL6A4P1, COL8A2, COMMD2, COMMD8, COMTD1, COPS4, COPS7B,
COQ10A, COQ10B, COXFA4L3, CPEB3, CPNE2, CPNE4, CPSF1, CRACR2A, CRBN, CREB3L4, CREG2, CREM, CRIP3, CRLF3, CRYBB2P1, CSDE1, CSK, CSPP1, CSTF3, CT45A1, CT45A6, CT62, CTPS1, CTR9, CUL5,
CXCL3, CXorf58, CYB561D1, CYP4V2, CYREN, CYRIB, DAGLA, DCLRE1B, DCTN1, DDHD2, DDOST, DDX18, DDX20, DDX46, DDX47, DDX6, DECR1, DEF6, DEF8, DEFB123, DENND4B, DENR, DEPDC1B, DET1, DFFB,
DGAT1, DGKD, DHRS13, DHRS4L1, DHRS7, DHX34, DIP2B, DIRC3, DMAC2, DMAP1, DNAJC11, DNLZ, DNM1, DNMT3A, DNPH1, DOC2GP, DOCK6, DOCK8, DOP1A, DPH7, DPP8, DPP9, DPY19L1, DRAM1, DRC2,
DTD1, DTWD2, DUSP11, DUSP12, DUSP18, DUSP4, DYNC2H1, DYNLL1, EAF1, EARS2, ECD, ECE2, ECHDC2, ECI1, EDAR, EDN1, EEA1, EEF1AKMT2, EEF2K, EEIG2, EFHD1, EHD1, EHD2, EHD3, EI24,
EID2, EID2B, EIF1B, EIF2B4, EIF2D, EIF2S1, EIF3G, EIF4E2, EIF4EBP3, EIF5B, ELMOD2, ELOVL7, ELP6, EMC9, EML3, ENDOG, ENOSF1, ENOX1, EOGT, EOLA2, EP400, EPCIP-AS1, EPDR1, EPRS1, ERCC6,
ERLIN2, ERMN, ERMP1, ERP29, ESCO1, ESS2, ETS2, EXD1, EXD3, EXOG, EXOSC1, EXOSC6, EXT2, EXTL3, F2R, F5, FABP5, FADS1, FAF2, FAM133B, FAM149B1, FAM161B, FAM162A, FAM171A2, FAM171B,
FAM199X, FAM201A, FAM221A, FAM222B, FAM225A, FAM225B, FAM241B, FAM32A, FAM3C, FAM50B, FAM66B, FAM66C, FAM66D, FAM78B, FAM8A1, FANCI, FASN, FBXL8, FBXL9P, FBXO34, FBXO4, FBXO42, FBXO43, FBXO6, FBXW5,
FCHO2, FCHSD2, FDX1, FGD6, FGF9, FGFBP2, FGFR4, FHIP2A, FIBCD1, FIBP, FITM2, FLJ33065, FLJ40852, FLJ43390, FLJ45983, FLNB, FLRT3, FLT3LG, FMC1, FNTB, FOXA3, FRA10AC1, FRG1, FRG1BP, FRMD4B,
FRMD6-AS1, FRS3, FSD2, FTSJ3, FUCA1, FXN, FXR1, FXR2, FYN, GAA, GAB1, GABPB2, GALNT14, GALNT4, GALT, GAMT, GAPVD1, GATA6, GATAD1, GATB, GCHFR, GCLM, GDE1, GDF15, GDPD1,
GEM, GEMIN4, GFM1, GGACT, GGNBP1, GGT7, GHITM, GJC3, GKAP1, GLB1L3, GLIPR1L2, GLTP, GMFB, GMPS, GNAS, GOSR1, GOT2, GPAT4, GPATCH2, GPCPD1, GPER1, GPR156, GPR160, GPR3, GPSM2,
GRAMD1C, GRIK4, GRK2, GRPR, GSS, GSTA4, GSTP1, GTF2F1, GTF2I, GTPBP10, GTPBP4, GTSE1, GTSE1-DT, GUCY2EP, GUK1, GUSBP1, GUSBP4, GYG1, GYS1, H3C2, H4C4, H4C5, HACL1, HADHA, HADHB,
HAUS6, HAUS7, HCG11, HDAC2, HDDC3, HEATR5A, HEBP2, HECTD1, HIBCH, HIC1, HIF1AN, HINT1, HINT3, HLCS, HM13, HMSD, HNRNPUL1, HOMER3, HOOK2, HOXC10, HPD, HPDL, HROB, HS1BP3, HS3ST1,
HSD17B6, HSD3B7, HSD52, HSF2, HSPA2, HSPH1, HTR1E, HTR7, HYCC2, IARS1, IBA57, IER2, IFFO1, IFI27L2, IFI35, IFT38, IFT46, IFT74, IGBP1, IKZF3, IL12A, IL6R, ILK, INAVA, INKA2,
INO80D, INPP5E, INPP5F, INSIG2, INSYN2B, INTS1, INTS14, INTS15, IPO9, IQGAP2, IRAG1-AS1, IRAK2, IRF9, ITGA10, ITGB3, ITM2C, IZUMO4, JADE1, JAK2, KAT2B, KAT5, KAT6B, KATNBL1, KCNH1, KCNJ11,
KCNJ5-AS1, KCNT1, KCTD12, KCTD18, KCTD19, KCTD6, KDELR1, KDM1A, KDM3B, KHDC1, KHK, KIAA1191, KIAA1328, KIF20B, KIF21A, KIF27, KIF9-AS1, KIFAP3, KIFBP, KIZ, KLHDC9, KLHL27, KMT2E, KMT2E-AS1, KRTCAP2,
KYNU, LENG1, LHFPL7, LIMK2, LIN7B, LINC00240, LINC00466, LINC00482, LINC00526, LINC02716, LIX1, LMBR1L, LMBRD1, LMO1, LMTK2, LOC100125556, LOC100128164, LOC100130581, LOC100130890, LOC100130950, LOC100130987, LOC100131060, LOC100132273, LOC100132352, LOC100190940,
LOC100268168, LOC100270804, LOC100272228, LOC100287042, LOC100288069, LOC100288181, LOC100288198, LOC100289561, LOC100293516, LOC100499194, LOC100499227, LOC100505478, LOC100505549, LOC100505676, LOC100505826, LOC100506385, LOC100506474, LOC100506649, LOC100506746, LOC100506866, LOC100616668, LOC100630918, LOC100630923, LOC100652846, LOC145783,
LOC147804, LOC148413, LOC150776, LOC152217, LOC153684, LOC158572, LOC283104, LOC284276, LOC284801, LOC285375, LOC285626, LOC286002, LOC286190, LOC338739, LOC340544, LOC344967, LOC388796, LOC389247, LOC400680, LOC401588, LOC402160, LOC439949, LOC440117, LOC440356, LOC440900,
LOC441242, LOC63930, LOC643723, LOC644246, LOC644838, LOC645431, LOC648691, LOC652276, LOC727710, LOC728066, LOC728084, LOC729156, LOC730668, LOH12CR2, LPAR1, LPGAT1, LRIF1, LRP10, LRRC20, LRRC36, LRRC4C, LRRC59, LRRC71, LRRC8C, LRRC8C-DT,
LRRTM3, LRWD1, LSM11, LSM4, LUC7L2, LXN, LYPLAL1, LYRM9, LYSET, MACC1, MAML2, MAP3K20, MAP3K5, MAP4K5, MAPK1, MAPK1IP1L, MAPK8IP3, MAPKBP1, MAPT, MARCHF3, MARCHF7, MARCHF8, MARVELD2, MAST1, MAT2B,
MB, MBD1, MCM3AP-AS1, MDC1, MDM2, MDP1, MEAF6, MECR, MED12L, MED17, MED23, MED4, MELTF, MELTF-AS1, MEST, MESTIT1, METAP1, METTL2A, METTL2B, METTL5, METTL6, MGC2752, MGC72080, MICAL1, MICAL3,
MIEN1, MIF4GD, MINDY2, MIPEP, MIR100HG, MIR1260B, MIR130A, MIR1322, MIR138-1, MIR148A, MIR150, MIR152, MIR155HG, MIR1915, MIR197, MIR22, MIR2277, MIR301B, MIR3188, MIR330, MIR3687, MIR3939, MIR449C, MIR760, MIS18BP1,
MISO1, MKNK2, MLLT11, MMAA, MMP10, MNAT1, MND1, MOAP1, MOB1A, MOB1B, MOB3A, MOB3B, MORF4L2, MPPED2, MREG, MRM1, MRM3, MRPL17, MRPL23, MRPL34, MRPL38, MRPL39, MRPL55, MRPL58, MRPS2,
MRPS30, MRPS33, MS4A15, MSC, MT1DP, MTDH, MTERF1, MTG1, MTHFD1L, MTHFS, MTMR6, MTMR9, MTRES1, MUS81, MYH7B, MYO18A, MYO1D, MYO5B, MYRF, MYSM1, MZT2A, MZT2B, N4BP2, NAA20, NAA80,
NAAA, NABP2, NADK2, NAE1, NAT10, NBN, NBPF10, NCBP2, NCBP3, NCEH1, NCKAP1, NCKAP1L, NCKIPSD, NCOA3, NCOA4, NCOR1, NDST3, NDUFA6, NDUFA7, NDUFAB1, NDUFAF4, NDUFAF6, NDUFAF7, NDUFB10, NDUFB11,
NDUFB3, NDUFB7, NDUFV1, NECAP2, NEDD4, NEK5, NEURL3, NEXMIF, NFKB2, NFKBIA, NFKBIL1, NFU1, NHLRC1, NID1, NIP7, NIPAL3, NIPSNAP2, NLE1, NLRX1, NMB, NMT2, NMU, NMUR1, NOB1, NOC3L,
NOD1, NOL11, NOL7, NOL9, NOM1, NOMO1, NOP10, NOXA1, NPPC, NPY1R, NR2C1, NR4A3, NRG2, NSG2, NSMCE1, NSMCE4A, NT5DC1, NTAN1, NTHL1, NTRK2, NUBP2, NUDT17, NUP43, NUS1, NXPH3,
NXT1, OCIAD2, OCRL, ODAD1, ODAD3, OMA1, OR2L13, OS9, OSBPL3, OSGEPL1, OTUD3, OTUD7B, OVCA2, OXR1, OXTR, P2RX4, P4HA1, P4HTM, PABPC4, PAH, PAIP2, PAK1, PAK6, PALM3, PARK7,
PARL, PARM1, PARP1, PARP10, PARP14, PARP3, PARPBP, PAX5, PAXBP1, PBLD, PCCB, PCDH15, PCDHB9, PCDHGA11, PCDHGA12, PCDHGA2, PCDHGB2, PCDHGB7, PCDHGC3, PCGF5, PCM1, PCNA, PCNX1, PCP4, PDCD11,
PDCL3, PDE3B, PDE4A, PDGFD, PDRG1, PDS5A, PDS5B, PDSS2, PDXK, PDZD9, PEG10, PEX1, PEX12, PFDN4, PGAM1, PHAX, PHLDB3, PHTF2, PIERCE2, PIGC, PIGH, PIGO, PIK3IP1, PIN1, PINK1,
PIP5K1C, PIR, PKD2L2, PKN3, PKNOX2, PLCB3, PLEKHA8P1, PLEKHF1, PLEKHJ1, PLPP3, PLPP6, PLXNB3, PMPCB, PNPLA4, POFUT1, POLDIP3, POLH, POLM, POLR1F, POLR2C, POLR2D, POLR2H, POLR2J, POLR2J3, POLR2J4,
POLR3A, POLR3B, POLR3E, POMK, POP1, POU2AF3, POU2F1, PPA2, PPARD, PPIF, PPIH, PPM1F, PPM1N, PPME1, PPP1CA, PPP1R14A, PPP1R15A, PPP1R37, PPP1R7, PPP2CB, PPP6C, PPT1, PRAME, PRDM1, PRDM4,
PRDX3, PRDX5, PREP, PRICKLE2, PRICKLE3, PRKAA1, PRKAB1, PRKAG1, PRKCQ, PRPF18, PRPF40B, PRPF6, PRPSAP1, PRRC2C, PRSS21, PRSS30P, PRSS50, PSMA1, PSMB4, PSMB7, PSMC3IP, PSMD11, PSMD6, PSMD8, PTBP3,
PTGS2, PTPN18, PTPN9, PTPRE, PTPRK, PTPRU, PXYLP1, PYGO2, QDPR, R3HCC1, RAB11A, RAB12, RAB14, RAB1A, RAB21, RAB24, RAB2B, RAB3IP, RABAC1, RABGGTA, RAD51D, RADIL, RALGAPA1, RAPGEF3, RARS1,
RASGRP1, RBM10, RBM17, RBM19, RBM45, RBM47, RBM48, RBPJ, RCAN2, RCC2, REEP5, RELT, REPS1, RERG, REX1BD, REXO2, RFC2, RFFL, RFK, RGMB, RGPD5, RGPD8, RGS9, RHCG, RHOC,
RHOT1, RHOT2, RHOV, RIDA, RIGI, RINT1, RMDN1, RND3, RNF123, RNF135, RNF141, RNF144A, RNF146, RNF150, RNF214, RNF216, RNF216P1, RNF224, RNF39, RNF43, RNF7, RNLS, ROM1, ROR1, ROR2,
RP9, RP9P, RPGR, RPIA, RPL10A, RPL10L, RPL11, RPL26, RPL26L1, RPL27A, RPL3, RPL36, RPL36A, RPL36A-HNRNPH2, RPL38, RPL39L, RPL5, RPLP0, RPP14, RPP40, RPRM, RPS15, RPS20, RPS28, RPS3A,
RPS4X, RRAGA, RRP1, RRP8, RRS1, RSAD1, RSBN1L, RSF1, RSL24D1, RTN3, RTN4R, RUBCN, RUBCNL, RUFY2, RUFY4, RWDD3, S1PR4, SAAL1, SAE1, SARAF, SAT1, SAXO5, SCAF11, SCAF8, SCAP,
SCARA5, SCARNA2, SCG2, SCN2A, SCN3A, SCO1, SCO2, SCRN2, SDC1, SDHAP3, SDHD, SEC14L1, SEC22C, SEC62, SECISBP2, SECISBP2L, SELENOT, SELL, SELPLG, SEMA3G, SEPTIN2, SEPTIN7P2, SETD1A, SF3A3, SFI1,
SFRP4, SGCE, SGPL1, SGTA, SH3BGRL3, SH3GL1, SH3GLB1, SH3RF1, SIDT1, SIRT4, SLAIN2, SLC14A2, SLC16A9, SLC17A9, SLC19A2, SLC1A4, SLC25A22, SLC25A37, SLC25A38, SLC25A4, SLC25A44, SLC25A48, SLC25A5-AS1, SLC25A51, SLC26A6,
SLC29A3, SLC30A5, SLC31A2, SLC33A2, SLC35B2, SLC35B4, SLC36A1, SLC37A4, SLC38A10, SLC39A1, SLC39A10, SLC46A3, SLC48A1, SLC4A8, SLC60A2, SLC61A1, SLC7A6, SLC9A4, SLCO4C1, SMARCC2, SMARCD1, SMCO4, SMCP, SMIM12, SMIM13,
SMIM29, SMIM8, SMPD2, SNAPC5, SNAR-G1, SNAR-H, SNHG11, SNHG20, SNHG7, SNORA17A, SNORD111B, SNORD139, SNORD1C, SNORD32A, SNRPD1, SNRPE, SNX10, SNX13, SNX17, SNX18, SNX19, SNX2, SOCS2, SORL1, SPAST,
SPATA20, SPATA2L, SPATS2, SPECC1, SPEF1, SPEF2, SPG11, SPOCD1, SPOCK1, SPRYD4, SPRYD7, SQOR, SRGAP3, SRP9, SRRM3, SRRT, SRSF10, SRSF3, SRSF4, SRSF9, SRXN1, SSBP1, ST3GAL5, STAG1, STAG2,
STAM2, STARD10, STARD7, STAU2, STEAP1, STEAP1B, STEAP2, STIP1, STK4, STMP1, STOML1, STPG2, STX11, STXBP3, STYK1, SUFU, SUGCT, SUGT1P3, SULF2, SUPT3H, SV2B, SVIL, SVIP, SYCE3, SYN1,
SYNE2, SYNM, SYS1, SYS1-DBNDD2, TAB1, TAF12, TAF1C, TAFA2, TALDO1, TAMM41, TBC1D14, TBC1D25, TBPL1, TBX1, TBX21, TBX6, TCHP, TCL1A, TCTN3, TDRD7, TEDC1, TESK2, TEX22, TEX261, TGFA,
TGM2, THAP2, THAP3, THAP8, THEM6, THOC2, THOC5, THUMPD1, TIGD4, TIMCC, TIMM8B, TIPARP-AS1, TIPRL, TK1, TLCD1, TLE3, TLL2, TLR1, TLR10, TLR6, TM2D3, TM7SF3, TMBIM1, TMBIM4, TMC7,
TMCO1, TMCO6, TMED3, TMEM106C, TMEM116, TMEM134, TMEM179B, TMEM18, TMEM184A, TMEM205, TMEM208, TMEM219, TMEM221, TMEM230, TMEM243, TMEM267, TMEM272, TMEM44, TMEM51, TMEM51-AS1, TMEM65, TMOD4, TMSB10, TMX4, TNFRSF11A,
TNFRSF14, TNFRSF21, TNR, TOMM20L, TOMM22, TOMM6, TOMM7, TOR2A, TOX4, TP53BP1, TPD52L1, TPGS2, TPH2, TPR, TPST1, TPTE2P1, TRAF6, TRAM1, TRAPPC12, TRAPPC5, TRIB2, TRIB3, TRIM14, TRIM45, TRIM59,
TRIM61, TRIM8, TRIOBP, TRMO, TRPC4AP, TSC2, TSFM, TSLIG3C, TSNAXIP1, TSPAN6, TSTD2, TTC13, TTC33, TTC5, TTLL1, TTLL4, TTPAL, TUBB2A, TUBBP5, TUBGCP5, TUFM, TWSG1, TXNRD1, TYSND1, U2AF1,
UBA6, UBA6-DT, UBAC1, UBAC2-AS1, UBE2D4, UBE2L6, UBE2O, UBE2Z, UBE3D, UBFD1, UBR2, UBXN2B, UBXN4, UCK2, UFSP2, ULK3, UQCC1, UQCC2, UQCRC1, URGCP, USB1, USH1G, USP15, USP2, USP4,
USP42, USP51, USP53, UTP23, UTP25, UTP6, VEZT, VIRMA, VPS13C, VPS13D, VPS18, VPS35L, VPS36, VPS37D, VPS4A, VPS8, VSIR, VTI1A, WARS2, WBP2, WDR18, WDR41, WDR70, WFDC10A, WIF1,
WIPF2, WNK1, WNT5A, WRAP73, WRNIP1, XPNPEP3, XPO5, XTBD1, XYLB, YDJC, YKT6, YLPM1, YME1L1, YTHDC2, YTHDF2, YWHAG, ZBBX, ZBTB33, ZBTB45, ZC3H10, ZC3H12C, ZC3H12D, ZC3H13, ZC3H14, ZC3H7A,
ZC3H7B, ZC4H2, ZCCHC4, ZDHHC1, ZDHHC5, ZDHHC6, ZFAND4, ZFC3H1, ZFP64, ZFYVE9, ZNF114, ZNF134, ZNF140, ZNF180, ZNF205-AS1, ZNF212, ZNF219, ZNF221, ZNF25, ZNF256, ZNF266, ZNF268, ZNF280C, ZNF282, ZNF322,
ZNF34, ZNF341, ZNF346, ZNF354A, ZNF384, ZNF398, ZNF425, ZNF461, ZNF525, ZNF548, ZNF551, ZNF554, ZNF555, ZNF566, ZNF568, ZNF585A, ZNF589, ZNF593, ZNF594, ZNF607, ZNF611, ZNF620, ZNF638, ZNF674, ZNF691,
ZNF701, ZNF746, ZNF761, ZNF765, ZNF767P, ZNF772, ZNF783, ZNF786, ZNF814, ZNF843, ZNHIT2, ZNHIT6, ZRANB2, ZSCAN12, ZSCAN25
